Organism: Homo sapiens
Source: Gene Ontology annotations
Aspect: cellular component
Evidence codes: IBA biological aspect of ancestor; IEA electronic annotation; TAS traceable author statement

Genes annotated directly (6):
- SGCE: part of, TAS PMID:9475163; IEA; IBA
- SGCA: part of, IEA; IBA
- SGCZ: part of, TAS PMID:17438352; IEA; IBA
- SGCD: part of, TAS PMID:8841194; IEA; IBA
- SGCB: part of, TAS PMID:7581448; IEA; IBA
- SGCG: part of, TAS PMID:8641426; IEA; IBA

GO term: sarcoglycan complex
A protein complex formed of four sarcoglycans plus sarcospan; there are six known sarcoglycans: alpha-, beta-, gamma-, delta-, epsilon- and zeta-sarcoglycan; all are N-glycosylated single-pass transmembrane proteins. The sarcoglycan-sarcospan complex is a subcomplex of the dystrophin glycoprotein complex, and is fixed to the dystrophin axis by a lateral association with the dystroglycan complex.
Identifier: GO:0016012
Synonyms: sarcoglycan-sarcospan complex
Parent terms: is a plasma membrane protein complex; part of dystroglycan complex
